Relations of Homo sapiens CORT in MSigDB transcription factor motif sets, through Pathway Commons

CORT has its expression controlled by E2F1; E2F4; NRF1; RB1; STAT5A; STAT5B; TFDP1; TFDP2.